# extracellular matrix

Organism: Homo sapiens
Source: Harmonizome dataset GO Cellular Component Annotations 2015
Set type: cellular component

A structure lying external to one or more cells, which provides structural support for cells or tissues; may be completely external to the cell (as in animals and bacteria) or be part of the cell (as in plants). (Gene Ontology, GO_0031012)

Genes (345):
ABI3BP, ADAM11, ADAMTS10, ADAMTS12, ADAMTS13, ADAMTS14, ADAMTS15, ADAMTS16, ADAMTS17, ADAMTS18, ADAMTS19, ADAMTS2, ADAMTS20, ADAMTS3, ADAMTS4, ADAMTS5, ADAMTS6, ADAMTS7, ADAMTS8, ADAMTS9, ADAMTSL1, ADAMTSL2, ADAMTSL3, ADAMTSL4, ADAMTSL5,
AEBP1, AGRN, ALPL, AMBN, AMELX, AMELY, AMTN, ANGPTL4, ANOS1, ANXA2, APCS, APOE, APOH, ASPN, BCAN, BGN, BMP1, BMP4, BMP7, C6orf15, CALR, CCBE1, CCDC80, CCN1, CCN2,
CCN3, CCN4, CCN5, CCN6, CD248, CDON, CFP, CHAD, CHADL, CHI3L1, CHL1, CILP, CILP2, CLEC3B, CLU, CMA1, CNMD, COCH, COL10A1, COL12A1, COL14A1, COL15A1, COL16A1, COL18A1, COL19A1,
COL1A1, COL1A2, COL20A1, COL21A1, COL22A1, COL24A1, COL26A1, COL2A1, COL3A1, COL4A1, COL4A2, COL5A1, COL5A2, COL6A1, COL6A2, COL6A3, COL6A5, COL6A6, COL7A1, COL8A1, COL8A2, COL9A1, COL9A2, COL9A3, COMP,
CPA6, CPXM2, CPZ, CRIP2, CRISP3, CRISPLD2, CRTAC1, CRTAP, CTHRC1, CTSD, CTSG, DCN, DMBT1, DMP1, DPT, DSPP, ECM1, ECM2, EFEMP1, EGFL7, EGFLAM, ELN, EMID1, EMILIN1, EMILIN2,
EMILIN3, ENAM, EPYC, F3, FBLN1, FBLN2, FBLN5, FBLN7, FBN1, FBN2, FBN3, FGF1, FGF10, FGFBP3, FGFR2, FLRT1, FLRT2, FLRT3, FMOD, FN1, FRAS1, FREM3, GFOD2, GLG1, GPC1,
GPC2, GPC3, GPC4, GPC5, GPC6, GPLD1, HAPLN1, HAPLN2, HAPLN3, HAPLN4, HMCN1, HNRNPM, HPSE2, HSD17B12, HSP90B1, HSPG2, HTRA1, IGFBP7, IHH, IL33R, IMPG1, IMPG2, KAZALD1, KERA, KRT1,
LAMA1, LAMA2, LAMA4, LAMA5, LAMB1, LAMB2, LAMC1, LAMC3, LEFTY2, LGALS1, LGALS3, LGALS3BP, LMCD1, LOX, LOXL1, LPL, LTBP1, LTBP2, LTBP3, LTBP4, LUM, MAMDC2, MATN1, MATN2, MATN3,
MEPE, MFAP4, MFGE8, MGP, MMP1, MMP10, MMP11, MMP12, MMP13, MMP14, MMP15, MMP16, MMP17, MMP19, MMP2, MMP20, MMP21, MMP23B, MMP24, MMP25, MMP26, MMP27, MMP28, MMP3, MMP7,
MMP8, MMP9, MUC4, MYOC, NAV2, NCAN, NDNF, NDP, NID1, NID2, NPNT, NTN3, NYX, OGN, OLFML2A, OMD, OPTC, OTOA, OTOG, P3H1, PCOLCE, PCSK6, PI3, PKM, PLAT,
PLSCR1, PODN, PODNL1, POSTN, PRELP, PRSS2, PRSS36, PRTN3, PTPRZ1, PXDN, RARRES2, RBP3, RELN, RPTN, SBSPON, SERAC1, SERPINA1, SERPINE1, SERPINE2, SERPINF1, SFRP1, SFRP2, SFTPA1, SFTPA2, SFTPD,
SHH, SLPI, SMOC2, SOD1, SOD3, SOST, SPARCL1, SPOCK1, SPOCK2, SPOCK3, SPON1, SPON2, SSC5D, TECTA, TECTB, TFF3, TFIP11, TFPI2, TGFB1, TGFB1I1, TGFB2, TGFB3, TGFBI, TGFBR3, TGM4,
THBS1, THBS4, TIMP1, TIMP2, TIMP3, TIMP4, TINAGL1, TNC, TNFRSF11B, TNN, TNR, TNXB, TPSAB1, UCMA, VCAN, VEGFA, VIT, VTN, VWA1, VWC2, VWF, WNT1, WNT10A, WNT10B, WNT11,
WNT16, WNT2, WNT2B, WNT3, WNT3A, WNT4, WNT5A, WNT5B, WNT6, WNT7A, WNT7B, WNT8A, WNT8B, WNT9A, WNT9B, ZG16, ZP1, ZP2, ZP3, ZP4

Link: http://amigo.geneontology.org/amigo/term/GO:0031012
